Organism: Homo sapiens
Source: Enrichr library GeDiPNet 2023
Set type: genes associated with a disease
Resource: http://gedipnet.bicnirrh.res.in/

Genes (24):
- ADAMTSL2 (ADAMTS like 2)
- AFF4 (ALF transcription elongation factor 4)
- CHD7 (chromodomain helicase DNA binding protein 7)
- COL2A1 (collagen type II alpha 1 chain)
- DHCR7 (7-dehydrocholesterol reductase)
- EBP (EBP cholestenol delta-isomerase)
- FBN1 (fibrillin 1)
- FLNA (filamin A)
- FLNB (filamin B)
- FOXI1 (forkhead box I1)
- FRAS1 (Fraser extracellular matrix complex subunit 1)
- FREM2 (FRAS1 related extracellular matrix 2)
- GRIP1 (glutamate receptor interacting protein 1)
- HOXD13 (homeobox D13)
- HYLS1 (HYLS1 centriolar and ciliogenesis associated)
- IDUA (alpha-L-iduronidase)
- KCNJ10 (potassium inwardly rectifying channel subfamily J member 10)
- LTBP3 (latent transforming growth factor beta binding protein 3)
- MAP3K7 (mitogen-activated protein kinase kinase kinase 7)
- PCNT (pericentrin)
- RMRP (RNA component of mitochondrial RNA processing endoribonuclease)
- RSPO2 (R-spondin 2)
- SLC26A4 (solute carrier family 26 member 4)
- WNT3 (Wnt family member 3)

Gene set: Tracheal Stenosis
